Gene set: KEGG_AUTOIMMUNE_THYROID_DISEASE
Species: Homo sapiens
Database: MSigDB 2026.2.Hs, KEGG legacy pathways
Description: Autoimmune thyroid disease. The classification of autoimmune throid disease (AITD) includes Hashimoto's thyroiditis (HT) or chronic autoimmune thyroiditis and its variants, Graves' disease (GD) and autoimmune atrophic thyroiditis or primary myxedema. HT is characterized by the presence of goitre, thyroid autoantibodies against thyroid peroxidase (TPO) and thyroglobulin (Tg) in serum and varying degrees of thyroid dysfunction. During HT, self-reactive CD4+ T lymphocytes (Th) recruit B cells and CD8+ T cells (CTL) into the thyroid. Disease progression leads to the death of thyroid cells and hypothyroidism. Both autoantibodies and thyroid-specific cytotoxic T lymphocytes (CTLs) have been proposed to be responsible for autoimmune thyrocyte depletion. In GD, the TSH-R is the most important autoantigen. Antibodies directed against it mimic the effects of the hormone on thyroid cells, TSH, stimulating autonomous production of thyroxine and triiodothyronine and causing hyperthyroidism. The presence of TSH-R-blocking antibodies that bind the TSH receptor in a similar fashion to the antibodies in patients with Graves' disease but that block rather than activate the receptor explains some cases of atrophic hypothyroidism.
Exact source: hsa05320

Members (52):
- CD28 (CD28 molecule)
- CD40 (CD40 molecule)
- CD40LG (CD40 ligand)
- CD80 (CD80 molecule)
- CD86 (CD86 molecule)
- CGA (glycoprotein hormones, alpha polypeptide)
- CTLA4 (cytotoxic T-lymphocyte associated protein 4)
- FAS (Fas cell surface death receptor)
- FASLG (Fas ligand)
- GZMB (granzyme B)
- HLA-A (major histocompatibility complex, class I, A)
- HLA-B (major histocompatibility complex, class I, B)
- HLA-C (major histocompatibility complex, class I, C)
- HLA-DMA (major histocompatibility complex, class II, DM alpha)
- HLA-DMB (major histocompatibility complex, class II, DM beta)
- HLA-DOA (major histocompatibility complex, class II, DO alpha)
- HLA-DOB (major histocompatibility complex, class II, DO beta)
- HLA-DPA1 (major histocompatibility complex, class II, DP alpha 1)
- HLA-DPB1 (major histocompatibility complex, class II, DP beta 1)
- HLA-DQA1 (major histocompatibility complex, class II, DQ alpha 1)
- HLA-DQA2 (major histocompatibility complex, class II, DQ alpha 2)
- HLA-DQB1 (major histocompatibility complex, class II, DQ beta 1)
- HLA-DRA (major histocompatibility complex, class II, DR alpha)
- HLA-DRB1 (major histocompatibility complex, class II, DR beta 1)
- HLA-DRB3 (major histocompatibility complex, class II, DR beta 3)
- HLA-DRB4 (major histocompatibility complex, class II, DR beta 4)
- HLA-DRB5 (major histocompatibility complex, class II, DR beta 5)
- HLA-E (major histocompatibility complex, class I, E)
- HLA-F (major histocompatibility complex, class I, F)
- HLA-G (major histocompatibility complex, class I, G)
- IFNA1 (interferon alpha 1)
- IFNA10 (interferon alpha 10)
- IFNA13 (interferon alpha 13)
- IFNA14 (interferon alpha 14)
- IFNA16 (interferon alpha 16)
- IFNA17 (interferon alpha 17)
- IFNA2 (interferon alpha 2)
- IFNA21 (interferon alpha 21)
- IFNA4 (interferon alpha 4)
- IFNA5 (interferon alpha 5)
- IFNA6 (interferon alpha 6)
- IFNA7 (interferon alpha 7)
- IFNA8 (interferon alpha 8)
- IL10 (interleukin 10)
- IL2 (interleukin 2)
- IL4 (interleukin 4)
- IL5 (interleukin 5)
- PRF1 (perforin 1)
- TG (thyroglobulin)
- TPO (thyroid peroxidase)
- TSHB (thyroid stimulating hormone subunit beta)
- TSHR (thyroid stimulating hormone receptor)
